Organism: Homo sapiens
Source: miEAA, NPInter precursor

microRNAs (1):
- hsa-mir-222

microRNA set: NONHSAG016690
